microRNA set: 4-hydroxynonenal
Species: Homo sapiens
Database: miEAA, SM2miR mature

microRNAs (10):
hsa-miR-663a hsa-miR-181a-3p hsa-miR-202-3p hsa-miR-454-3p hsa-miR-199b-5p hsa-miR-378a-3p hsa-miR-660-5p hsa-miR-339-5p hsa-miR-125a-3p hsa-miR-575
